Organism: Mus musculus
Source: miEAA, GO Annotations indirect mature

microRNAs (25):
mmu-miR-466i-3p, mmu-miR-5125, mmu-miR-302b-3p, mmu-miR-291a-3p, mmu-miR-362-3p, mmu-miR-3110-5p, mmu-miR-1981-5p, mmu-miR-302a-3p, mmu-miR-105, mmu-miR-466f-3p, mmu-miR-150-5p, mmu-miR-743b-3p, mmu-miR-5127, mmu-miR-425-5p, mmu-miR-1971, mmu-miR-466o-3p, mmu-miR-329-3p, mmu-miR-295-3p, mmu-miR-302d-3p, mmu-miR-181a-5p, mmu-miR-466m-3p, mmu-miR-294-3p, mmu-miR-3474, mmu-miR-743a-3p, mmu-miR-3113-5p

microRNA set: resolution of meiotic recombination intermediates (GO:0000712)
